Organism: Homo sapiens
Source: Enrichr library Rare Diseases AutoRIF ARCHS4 Predictions
Set type: genes associated with a disease
Resource: https://amp.pharm.mssm.edu/geneshot/

Genes (200):
INPP4A PARP6 DOCK2 GBF1 NCKAP1L WDFY3 NLRP1 DOCK11 NUP210 ATP11B AHNAK TCF20 DMXL2 PIKFYVE BIRC6 ARFGEF2 ARID1A SFPQ HECTD1 NIPBL CCDC88C UBR5 FMNL1 WAPL UTRN
HTT SCAF8 EP400 HECA CMTR1 ETS1 SUGP2 RASGRP2 WDR82 ASXL1 NIN USP34 DDX17 NOP9 KMT2A UBP1 AKAP13 CABIN1 USP9X CNOT1 KDM7A SUN2 PACS1 TGOLN2 MARF1
KDM5C UGGT1 SPTAN1 USP7 ARHGAP45 RP11-488L18.4 ISY1-RAB43 MYCBP2 CHD4 NR2C2 AHCTF1 BAZ2A SPG11 PRR14L OGA HECTD4 MYO9B BLTP2 AFF4 TAF1 IGF2R UBE2Q1 NUFIP2 TSPYL6 CYTH1
ESYT2 KMT2C SP1 TMC6 MLLT6 CDKN1B PRPF8 PIK3CA VPS13D SMCR8 RAPGEF1 TASOR2 SUPT6H STRN AKAP11 SF3B1 OSBP DOCK10 ZNF592 WNK1 TEP1 ITPR2 PCNX1 MACF1 TRAPPC10
GCN1 NLRC5 EVL KAT6A OGT MTOR HNRNPU PAN2 KDM2A KMT2B KDM3B DYNC1H1 PHF12 ICE1 CREBBP USP24 MSL1 CAMSAP1 PI4KA ATM DENND11 BLTP1 HERC1 UHMK1 SMG1
PLCB2 NSD1 ANKRD17 PBX2 CEP350 TRIP12 KIF21B RBM33 ZAP70 DZIP3 ZBTB40 C18orf63 ACIN1 RNF213 DICER1 KHNYN NBEAL2 PRRC2B MED14 PANK3 TNKS2 SRRM2 VPS13C ZNF318 AKNA
RNF169 DIDO1 ACTR2 TRAPPC8 GNAT1 EP300 TMEM63A SEC16A ADAR PLCG1 TMC8 SNRNP200 ZC3H11A SETD1B KLF13 PRKDC MCM3AP WDR26 DIP2B NUP153 SBF1 EIF4G3 ARHGAP4 SETD2 UBR4
DENND4B MDN1 TRIM44 PPP4R3A ANAPC1 RBL2 MAP3K1 RANBP2 MED13 SPTBN1 ARHGAP30 ADCY7 RALGAPB EIF4B POM121 TRRAP CHD3 CBL LENG8 MAP3K2 TET3 GRK2 ALG13 SRCAP MED13L

Gene set: Abidi X-linked mental retardation syndrome
